Transcription factor: ZBTB43 (zinc finger and BTB domain containing 43)
Species: Homo sapiens
Database: ChEA3 tissue library, osteoblast
Content: genes co-expressed with the factor in samples of this tissue

Co-expressed genes (300):
DYRK1A, VCPIP1, MLH3, HAPSTR1, TOGARAM1, TULP4, BIRC6, IL6ST, INSR, TUT7, VPS13D, SLC30A7, MGA, ATG2B, DENND4C, TRPM7, ABCA1, UBR5, HERC1, ARHGAP12, RC3H1, FBXW7, ZC3H11A, DSEL, ARHGEF11,
MKLN1, AMFR, CSNK1A1, ZBTB20, UBR2, SLC4A7, BLTP1, HECTD1, TTC34, HIPK3, RNF169, FRRS1, PIKFYVE, VPS13C, PIAS2, DDHD1, TMEM33, NEK10, BRWD1, ZBED6, DST, OSBPL8, ACAP2, SNX13, SPG11,
TNRC6B, WDFY3, CEP350, SLC39A9, SLC49A4, DNAJC13, KMT2C, NOTCH2, MACF1, CATSPERT, FNIP1, SETX, TCP11L2, KANSL1L, ATP6V1A, WDR7, DYNC2H1, GDAP2, CDK13, CACUL1, ZNF808, ZNF236, BMP2K, KDM5A, LRIG2,
ZNF780B, STXBP5, USP9X, DMXL1, USP34, POFUT3, PPP3CA, ABCA5, CPLANE1, DDX18P5, DMXL2, ZNF652, ZSCAN20, NUFIP2, KLHL24, ECPAS, INO80D, ZBTB41, ATL3, KANSL1, INSIG1, SBNO1, TOR1AIP2, ZNF805, ZNF638,
EVC2, ZNF490, MINDY4, BICC1, FBXL4, KLHL11, HECA, TSC1, ATMIN, ANKIB1, AC000367.1, UVRAG, SMG1P1, RREB1, ZNF407, ANKRD44, RESF1, ATM, ZXDA, NTNG2, TRPS1, GPATCH2, ZFYVE9, ZNF121, FRS2,
LPIN1, RANBP2, HMBOX1, ACOX1, SERINC5, ZZEF1, SMG1P3, ZFYVE26, ZNF782, RB1CC1, TENT2, STON2, CREBRF, RLIM, LMTK2, RP11-792A8.3, ARIH1, GCSAML, ZNF417, TAS1R3, HBP1, PYGO1, SPATA13, PTEN, KPNA6,
TENM4, LRRC37B, UBR4, JMY, KIF27, TRAPPC8, SENP5, ASH1L, ZYG11B, HPS3, DNAJC16, ERCC6L2, BMS1P22, RICTOR, HLA-DPB2, CEP85L, LRBA, MED13, MIB1, ATG14, POU2F1, ARFGEF1, NBAS, RASAL2, NAV3,
TPST1, RIMKLBP2, KIAA0825, ILF2P1, UHRF2P1, PCNX4, LYST, GPR22, RTL1, AP000769.1, RP11-176H8.1, RGPD8, B3GALNT1P1, PTPRS, RP11-484L7.2, DNM1P47, SHPRH, KCND2, CHCHD4P5, TNKS, ANKRD36C, RP11-307N16.6, RPS16P5, SMG1P4, RUFY3,
ZNF836, FBXO32, SNRPGP18, ZNF460, KCTD18, HLA-Z, RP11-410C4.2, MAP3K4, RP4-777G9.1, RP5-916O11.3, ZNF264, RPL18P10, SZT2, RP11-272L13.4, ELOBP4, HSBP1P1, TAS2R9, H4C4, TRIP12, SHOC1, HSPD1P11, CTD-2008O4.1, RAB37, UTRN, LIFR,
MARK2P8, VPS50, ZNF717, RP11-277I20.2, ANKRD36, RP11-3K24.3, PTPN14, GNS, CSPG4P11, RPL36AP48, PFKFB2, VNN3P, TIGD1, SMG1, INSYN2A, RP11-274B21.1, TBL1XR1, IRF2BP2, KCNJ13, RP11-317B17.4, AC004945.1, OR7E13P, TAS2R30, ASAH2B, RP11-5N19.3,
AC004076.9, APOBEC4, NDUFB4P1, RP11-666A8.11, MYCBP2, NFU1P2, CSNK1G2P1, MANBA, TDRD3, DSE, EYA1, RP11-231N9.1, KATNBL1P2, AC016549.1, RP11-144O23.22, TRAPPC2P2, FAM204CP, TECRL, MTRNR2L10, SNX2P2, AC005086.3, MBD5, ESR1, DPYSL2, OMG,
SLC25A47P1, RP11-81B10.2, BAZ2B, RBM15, NSMAF, BTBD9, RP13-461N9.2, SOX4, JMJD1C, USP32, ZNF845, RP11-43D4.2, DUTP7, FBXO21, RPS3AP42, RELL1, ZNF772, AP000857.2, ZNF442, H4C2, ADGB, RP1-102G20.4, H2AC20, LNPEP, MAPK9
